peroxisomal biogenesis disorder
Homo sapiens, DISEASES (Jensen lab), knowledge channel; confidence from 1 to 5

A peroxisomal biogenesis disorder that has material basis in defects in PEX genes.

Identifier: DOID:0080377
Synonyms: peroxisome biogenesis disorders
Parent terms: is a peroxisomal disease
Child terms with annotated genes: Zellweger syndrome (13)

Genes annotated directly (3):
- PEX10 (peroxisomal biogenesis factor 10): confidence 5, MedlinePlus | confidence 4, UniProtKB-KW
- PEX12 (peroxisomal biogenesis factor 12): confidence 5, MedlinePlus | confidence 4, UniProtKB-KW
- PEX2 (peroxisomal biogenesis factor 2): confidence 5, MedlinePlus | confidence 4, UniProtKB-KW

Genes annotated directly: confidence 5, MedlinePlus (10):
- PEX1 (peroxisomal biogenesis factor 1)
- PEX11B (peroxisomal biogenesis factor 11 beta)
- PEX13 (peroxisomal biogenesis factor 13)
- PEX14 (peroxisomal biogenesis factor 14)
- PEX16 (peroxisomal biogenesis factor 16)
- PEX19 (peroxisomal biogenesis factor 19)
- PEX26 (peroxisomal biogenesis factor 26)
- PEX3 (peroxisomal biogenesis factor 3)
- PEX5 (peroxisomal biogenesis factor 5)
- PEX6 (peroxisomal biogenesis factor 6)
